# um1

Organism: Caenorhabditis elegans
Source: WormBase anatomy annotations

Uterine muscle 1

Genes expressed here (1):
- unc-53 (Adapter protein unc-53;Calponin-homology (CH) domain-containing protein): WBPaper00005353

Identifier: WBbt:0004881
Parent terms: is a uterine muscle, type 1
